Cell type: Dendritic cell, Bone marrow
Species: Mus musculus
Database: CellMarker 2.0
Cell Ontology: CL:0000451
Papers: Cloning, recombinant expression and biochemical characterization of the murine CD83 molecule which is specifically upregulated during dendritic cell maturation. FEBS letters 1999 (PMID 10567699) | Dendritic cell vaccine modified by Ag85A gene enhances anti-tumor immunity against bladder cancer. International immunopharmacology 2012 (PMID 22884511) | Transcriptional Heterogeneity and Lineage Commitment in Myeloid Progenitors. Cell 2015 (PMID 26627738) | Dissecting Immune Circuits by Linking CRISPR-Pooled Screens with Single-Cell RNA-Seq. Cell 2016 (PMID 27984734) | Low-frequency ultrasound-induced VEGF suppression and synergy with dendritic cell-mediated anti-tumor immunity in murine prostate cancer cells in vitro. Scientific reports 2017 (PMID 28720900) | Population snapshots predict early haematopoietic and erythroid hierarchies. Nature 2018 (PMID 29466336) | Dendritic Cell Migration Toward CCL21 Gradient Requires Functional Cx43. Frontiers in physiology 2018 (PMID 29636699) | Monocytes and Monocyte-Derived Antigen-Presenting Cells Have Distinct Gene Signatures in Experimental Model of Multiple Sclerosis. Frontiers in immunology 2019 (PMID 31849962)
Tissue: Bone marrow
Condition: normal

Marker genes (28):
- Ccl22 (C-C motif chemokine ligand 22): single-cell sequencing (PMID 27984734)
- Ccr7 (C-C motif chemokine receptor 7): experiment (PMID 29636699); single-cell sequencing (PMID 27984734)
- Cd40 (CD40 antigen): experiment (PMID 29636699)
- Cd44 (CD44 antigen): experiment (PMID 33264626)
- Cd74 (CD74 antigen (invariant polypeptide of major histocompatibility complex, class II antigen-associated)): single-cell sequencing (PMID 26627738, 27984734, 29466336)
- Cd80 (CD80 antigen): experiment (PMID 22884511, 29636699)
- Cd83 (CD83 antigen): single-cell sequencing (PMID 27984734)
- Cd86 (CD86 antigen): single-cell sequencing (PMID 27984734)
- Cebpa (CCAAT/enhancer binding protein alpha): single-cell sequencing (PMID 26627738)
- Chd3 (chromodomain helicase DNA binding protein 3): single-cell sequencing (PMID 26627738)
- Cst3 (cystatin C): single-cell sequencing (PMID 27984734, 29466336)
- Elf1 (E74 like ETS transcription factor 1): single-cell sequencing (PMID 26627738)
- Etv6 (ets variant 6): single-cell sequencing (PMID 26627738)
- Foxp1 (forkhead box P1): single-cell sequencing (PMID 26627738)
- Fscn1 (fascin actin-bundling protein 1): single-cell sequencing (PMID 27984734)
- H2-Aa (histocompatibility 2, class II antigen A, alpha): single-cell sequencing (PMID 29466336)
- H2-Ab1 (histocompatibility 2, class II antigen A, beta 1): single-cell sequencing (PMID 27984734, 29466336)
- H2-Eb1 (histocompatibility 2, class II antigen E beta): single-cell sequencing (PMID 27984734, 29466336)
- Id2 (inhibitor of DNA binding 2): single-cell sequencing (PMID 26627738)
- Ifit1 (interferon-induced protein with tetratricopeptide repeats 1): single-cell sequencing (PMID 27984734)
- Irf8 (interferon regulatory factor 8): single-cell sequencing (PMID 26627738, 27984734)
- Itgax (integrin alpha X): experiment (PMID 28720900, 29636699, 31849962, 31951368, 33264626)
- MHC class II: experiment (PMID 22884511, 29636699)
- MHC II: experiment (PMID 31849962)
- Nfe2 (nuclear factor, erythroid derived 2): single-cell sequencing (PMID 26627738)
- Sox4 (SRY (sex determining region Y)-box 4): single-cell sequencing (PMID 26627738)
- Spi1 (Spi-1 proto-oncogene): single-cell sequencing (PMID 26627738)
- Stat3 (signal transducer and activator of transcription 3): single-cell sequencing (PMID 26627738)
